Organism: Homo sapiens
Source: Human Protein Atlas (part 3 of 3)

Genes, continued:
- POTEE: (group enriched, 22.6 nCPM)
- POU2AF1 (POU class 2 homeobox associating factor 1): (cell type enhanced, 376.7 nCPM)
- POU3F2: (cell type enhanced, 44.9 nCPM)
- POU3F4: (group enriched, 9.3 nCPM)
- POU5F1B: (cell type enhanced, 3.3 nCPM)
- PPAN: (group enriched, 4.1 nCPM)
- PPARGC1A (PPARG coactivator 1 alpha): (cell type enhanced, 900.3 nCPM)
- PPFIA1: (cell type enhanced, 287.4 nCPM)
- PPFIA2: (group enriched, 862.3 nCPM)
- PPIL6: (group enriched, 530.1 nCPM)
- PPM1B: (cell type enhanced, 309.6 nCPM)
- PPOX: (cell type enhanced, 92.4 nCPM)
- PPP1R14C: (cell type enhanced, 236.1 nCPM)
- PPP1R1C: (group enriched, 139.0 nCPM)
- PPP1R3B: (cell type enhanced, 11.4 nCPM)
- PPP1R42: (cell type enhanced, 646.7 nCPM)
- PPP4R4 (protein phosphatase 4 regulatory subunit 4): (group enriched, 33.1 nCPM)
- PPT2: (group enriched, 6.9 nCPM)
- PRAG1: (cell type enhanced, 53.0 nCPM)
- PRDM16: (cell type enhanced, 859.4 nCPM)
- PRDM5: (cell type enhanced, 316.2 nCPM)
- PRDX5 (peroxiredoxin 5): (cell type enhanced, 2506.5 nCPM)
- PREX2: (cell type enhanced, 559.0 nCPM)
- PRICKLE2: (cell type enhanced, 1443.5 nCPM)
- PRICKLE4: (cell type enhanced, 1.1 nCPM)
- PRIMA1: (cell type enhanced, 21.7 nCPM)
- PRKACA: (cell type enhanced, 20.2 nCPM)
- PRKAG1: (group enriched, 40.7 nCPM)
- PRKCQ: (cell type enhanced, 212.3 nCPM)
- PRLR: (cell type enriched, 3804.9 nCPM)
- PRMT8: (cell type enhanced, 183.4 nCPM)
- PROB1: (cell type enhanced, 23.9 nCPM)
- PRODH: (group enriched, 11.5 nCPM)
- PRORP: (group enriched, 114.2 nCPM)
- PROS1: (cell type enhanced, 1010.7 nCPM)
- PROSER3: (cell type enhanced, 52.1 nCPM)
- PRR29: (cell type enriched, 186.4 nCPM)
- PRR3: (group enriched, 30.5 nCPM)
- PRR5: (cell type enhanced, 88.7 nCPM)
- PRRT1: (group enriched, 8.4 nCPM)
- PRRT1B: (cell type enhanced, 21.0 nCPM)
- PRRT2: (group enriched, 72.2 nCPM)
- PRRT3: (cell type enhanced, 39.9 nCPM)
- PRSS12: (cell type enhanced, 304.1 nCPM)
- PRSS23: (cell type enhanced, 970.3 nCPM)
- PRSS50: (group enriched, 1.3 nCPM)
- PRSS53: (cell type enhanced, 1.3 nCPM)
- PRTFDC1: (cell type enhanced, 127.2 nCPM)
- PSD2: (group enriched, 127.5 nCPM)
- PSEN2: (group enriched, 7.4 nCPM)
- PSENEN: (group enriched, 428.1 nCPM)
- PSMA2: (group enriched, 5.5 nCPM)
- PSMA6: (group enriched, 46.4 nCPM)
- PTCD2: (cell type enhanced, 62.7 nCPM)
- PTEN: (cell type enhanced, 282.1 nCPM)
- PTGES3L: (cell type enhanced, 3.0 nCPM)
- PTGR2: (cell type enhanced, 36.6 nCPM)
- PTP4A3: (cell type enhanced, 9.3 nCPM)
- PTPRG: (cell type enhanced, 4700.8 nCPM)
- PTPRK: (group enriched, 554.5 nCPM)
- PTPRT: (cell type enhanced, 1599.0 nCPM)
- PURG: (group enriched, 101.2 nCPM)
- PYCR2: (cell type enhanced, 21.2 nCPM)
- PYCR3: (group enriched, 9.7 nCPM)
- PZP: (cell type enhanced, 196.9 nCPM)
- QRICH1: (group enriched, 91.3 nCPM)
- RAB36 (RAB36, member RAS oncogene family): (group enriched, 141.6 nCPM)
- RAB3IP (RAB3A interacting protein): (cell type enhanced, 315.6 nCPM)
- RAB43: (group enriched, 15.8 nCPM)
- RAB4B: (group enriched, 23.5 nCPM)
- RABGEF1: (group enriched, 294.5 nCPM)
- RABL2A: (cell type enhanced, 222.8 nCPM)
- RABL2B: (cell type enhanced, 248.2 nCPM)
- RAD50: (group enriched, 95.5 nCPM)
- RAD54B: (cell type enhanced, 34.9 nCPM)
- RANBP17: (cell type enhanced, 468.8 nCPM)
- RAPGEF6: (group enriched, 169.2 nCPM)
- RASA3: (cell type enhanced, 84.9 nCPM)
- RASA4: (cell type enhanced, 5.6 nCPM)
- RASGRF2: (cell type enhanced, 844.7 nCPM)
- RASSF9: (cell type enhanced, 286.0 nCPM)
- RAVER2: (cell type enhanced, 178.6 nCPM)
- RBAK: (group enriched, 17.9 nCPM)
- RBM14: (group enriched, 95.6 nCPM)
- RBM34: (cell type enhanced, 37.7 nCPM)
- RBM43: (cell type enhanced, 65.8 nCPM)
- RBM47: (cell type enhanced, 2488.6 nCPM)
- RBP1: (cell type enhanced, 1371.4 nCPM)
- RBSN: (group enriched, 27.4 nCPM)
- RCAN1: (cell type enhanced, 79.0 nCPM)
- REC8: (cell type enhanced, 43.3 nCPM)
- REELD1: (cell type enhanced, 3.1 nCPM)
- REEP2: (cell type enhanced, 36.9 nCPM)
- REM1: (cell type enhanced, 15.7 nCPM)
- RFLNB: (cell type enhanced, 17.5 nCPM)
- RFX1: (cell type enhanced, 30.3 nCPM)
- RFX2: (cell type enhanced, 732.6 nCPM)
- RFX3: (cell type enhanced, 2321.0 nCPM)
- RFX4: (group enriched, 415.8 nCPM)
- RGL1: (cell type enhanced, 424.6 nCPM)
- RGL2: (cell type enhanced, 57.7 nCPM)
- RGPD5 (RANBP2 like and GRIP domain containing 5): (group enriched, 2.4 nCPM)
- RGS21: (cell type enhanced, 7.2 nCPM)
- RHEBL1: (cell type enhanced, 21.0 nCPM)
- RHPN1: (cell type enhanced, 68.0 nCPM)
- RIBC2: (group enriched, 110.2 nCPM)
- RIGI: (group enriched, 35.6 nCPM)
- RIIAD1: (cell type enhanced, 272.8 nCPM)
- RILP: (cell type enhanced, 8.3 nCPM)
- RILPL1: (cell type enhanced, 242.1 nCPM)
- RIMBP2: (cell type enhanced, 453.9 nCPM)
- RING1: (cell type enhanced, 41.8 nCPM)
- RLN1: (cell type enhanced, 7.0 nCPM)
- RLN2: (cell type enhanced, 16.8 nCPM)
- RNF103: (cell type enhanced, 22.2 nCPM)
- RNF152: (cell type enhanced, 654.2 nCPM)
- RNF182: (cell type enhanced, 65.3 nCPM)
- RNF183: (cell type enhanced, 40.3 nCPM)
- RNF187: (cell type enhanced, 22.9 nCPM)
- RNF229: (group enriched, 5.5 nCPM)
- RNF31: (group enriched, 17.5 nCPM)
- RNF43: (group enriched, 165.7 nCPM)
- RNF5: (cell type enhanced, 8.0 nCPM)
- ROBO2: (cell type enhanced, 1137.8 nCPM)
- ROR1: (cell type enhanced, 777.9 nCPM)
- ROR2: (cell type enhanced, 1200.7 nCPM)
- RP1: (group enriched, 2984.6 nCPM)
- RPGR: (cell type enhanced, 393.2 nCPM)
- RPGRIP1L (RPGRIP1 like): (cell type enhanced, 270.7 nCPM)
- RPH3A (rabphilin 3A): (group enriched, 151.6 nCPM)
- RPRM: (cell type enhanced, 1.0 nCPM)
- RPRML (reprimo like): (group enriched, 36.1 nCPM)
- RRAD: (cell type enhanced, 557.3 nCPM)
- RSC1A1: (cell type enhanced, 1.5 nCPM)
- RSPH1 (radial spoke head component 1): (cell type enriched, 1689.5 nCPM)
- RSPH10B2: (group enriched, 29.3 nCPM)
- RSPH14: (group enriched, 138.1 nCPM)
- RSPH3: (cell type enhanced, 313.4 nCPM)
- RSPH4A: (cell type enriched, 317.0 nCPM)
- RSPH9: (group enriched, 456.9 nCPM)
- RSPO2: (cell type enhanced, 59.1 nCPM)
- RSPO4 (R-spondin 4): (cell type enhanced, 51.8 nCPM)
- RTEL1: (cell type enhanced, 7.8 nCPM)
- RTP4: (cell type enhanced, 64.2 nCPM)
- RUVBL1: (cell type enhanced, 274.6 nCPM)
- RWDD3: (cell type enhanced, 29.0 nCPM)
- RXFP1: (group enriched, 134.2 nCPM)
- RXRB: (group enriched, 11.0 nCPM)
- RYR3: (cell type enhanced, 1134.0 nCPM)
- SACK1H (scaffolding CK1 anchoring protein H): (group enriched, 7.6 nCPM)
- SALL2: (cell type enhanced, 38.3 nCPM)
- SALL3 (spalt like transcription factor 3): (cell type enhanced, 33.5 nCPM)
- SAMD1: (cell type enhanced, 11.9 nCPM)
- SAMD15: (group enriched, 85.2 nCPM)
- SANBR: (cell type enhanced, 156.8 nCPM)
- SAPCD1: (group enriched, 10.6 nCPM)
- SARNP: (cell type enhanced, 75.1 nCPM)
- SATB2: (cell type enhanced, 401.8 nCPM)
- SAXO2: (group enriched, 639.3 nCPM)
- SAXO6: (cell type enhanced, 118.5 nCPM)
- SCAI: (cell type enhanced, 431.5 nCPM)
- SCAMP4: (cell type enhanced, 96.2 nCPM)
- SCARF1: (group enriched, 25.6 nCPM)
- SCARF2: (cell type enhanced, 58.6 nCPM)
- SCG5: (cell type enhanced, 37.7 nCPM)
- SCGB1A1: (group enriched, 30129.5 nCPM)
- SCGB1D2 (secretoglobin family 1D member 2): (cell type enhanced, 2764.0 nCPM)
- SCGB1D4: (cell type enriched, 4188.6 nCPM)
- SCGB2A1: (group enriched, 2393.7 nCPM)
- SCGB3A1: (group enriched, 11754.3 nCPM)
- SCHIP1: (group enriched, 103.1 nCPM)
- SCLY: (group enriched, 40.3 nCPM)
- SCN1A: (cell type enhanced, 573.7 nCPM)
- SCN4B: (cell type enhanced, 21.0 nCPM)
- SCRIB: (cell type enhanced, 21.4 nCPM)
- SDCCAG8: (cell type enhanced, 363.4 nCPM)
- SDHA: (cell type enhanced, 61.8 nCPM)
- SDK2 (sidekick cell adhesion molecule 2): (cell type enhanced, 156.1 nCPM)
- SDR42E2 (short chain dehydrogenase/reductase family 42E, member 2): (cell type enriched, 56.8 nCPM)
- SEC14L3: (cell type enhanced, 30.8 nCPM)
- SEC14L4: (cell type enhanced, 38.5 nCPM)
- SEMA5B: (cell type enhanced, 37.4 nCPM)
- SENP3: (group enriched, 19.4 nCPM)
- SEPTIN5: (cell type enhanced, 44.7 nCPM)
- SERF1A: (cell type enhanced, 1.3 nCPM)
- SERINC4: (cell type enhanced, 12.4 nCPM)
- SERPINA6: (cell type enhanced, 20.5 nCPM)
- SERPINB3: (cell type enhanced, 2507.6 nCPM)
- SERPINI2: (cell type enhanced, 620.9 nCPM)
- SERTAD4: (cell type enhanced, 4.3 nCPM)
- SGIP1: (cell type enhanced, 637.2 nCPM)
- SGK1: (cell type enhanced, 1174.3 nCPM)
- SGK3: (cell type enhanced, 727.5 nCPM)
- SGMS2: (cell type enhanced, 1037.7 nCPM)
- SGPL1 (sphingosine-1-phosphate lyase 1): (group enriched, 46.8 nCPM)
- SGSM1: (cell type enhanced, 162.8 nCPM)
- SH3BGR: (group enriched, 38.1 nCPM)
- SH3D19: (cell type enhanced, 2919.5 nCPM)
- SHANK2: (cell type enhanced, 1257.3 nCPM)
- SHANK3: (group enriched, 40.9 nCPM)
- SHB (SH2 domain containing adaptor protein B): (cell type enhanced, 62.4 nCPM)
- SIAH3 (siah E3 ubiquitin protein ligase family member 3): (cell type enhanced, 71.8 nCPM)
- SINHCAF: (cell type enhanced, 170.1 nCPM)
- SIX2: (cell type enhanced, 14.5 nCPM)
- SLC12A7: (cell type enhanced, 43.8 nCPM)
- SLC12A8 (solute carrier family 12 member 8): (cell type enhanced, 154.6 nCPM)
- SLC13A4: (group enriched, 1851.2 nCPM)
- SLC15A4: (cell type enhanced, 259.8 nCPM)
- SLC16A1: (cell type enhanced, 54.6 nCPM)
- SLC16A10: (cell type enhanced, 986.0 nCPM)
- SLC16A11: (cell type enhanced, 92.4 nCPM)
- SLC16A12: (group enriched, 588.7 nCPM)
- SLC16A6: (cell type enhanced, 168.3 nCPM)
- SLC17A8: (cell type enhanced, 27.2 nCPM)
- SLC18B1: (cell type enhanced, 125.2 nCPM)
- SLC19A1 (solute carrier family 19 member 1): (cell type enhanced, 341.0 nCPM)
- SLC20A2: (cell type enhanced, 1280.4 nCPM)
- SLC22A4: (cell type enhanced, 200.8 nCPM)
- SLC22A8: (group enriched, 148.1 nCPM)
- SLC23A1: (cell type enhanced, 42.8 nCPM)
- SLC23A2: (cell type enhanced, 667.0 nCPM)
- SLC24A4: (group enriched, 1344.1 nCPM)
- SLC25A26: (cell type enhanced, 71.2 nCPM)
- SLC25A32: (cell type enhanced, 31.1 nCPM)
- SLC25A51: (group enriched, 27.6 nCPM)
- SLC27A1: (cell type enhanced, 220.9 nCPM)
- SLC28A3 (solute carrier family 28 member 3): (cell type enhanced, 138.5 nCPM)
- SLC29A4: (cell type enhanced, 75.6 nCPM)
- SLC2A12: (group enriched, 992.6 nCPM)
- SLC2A13: (cell type enhanced, 905.4 nCPM)
- SLC30A10: (cell type enhanced, 134.3 nCPM)
- SLC33A1: (group enriched, 41.1 nCPM)
- SLC38A11: (cell type enhanced, 302.0 nCPM)
- SLC39A12: (group enriched, 1282.7 nCPM)
- SLC44A4: (cell type enhanced, 38.7 nCPM)
- SLC46A2: (cell type enhanced, 22.1 nCPM)
- SLC47A2: (cell type enhanced, 489.2 nCPM)
- SLC4A10: (group enriched, 2418.8 nCPM)
- SLC4A2: (group enriched, 329.3 nCPM)
- SLC4A5: (cell type enriched, 484.6 nCPM)
- SLC5A5: (group enriched, 419.4 nCPM)
- SLC6A14: (cell type enhanced, 136.8 nCPM)
- SLC6A16: (cell type enhanced, 127.7 nCPM)
- SLC6A20: (cell type enhanced, 87.2 nCPM)
- SLC7A11: (cell type enhanced, 304.9 nCPM)
- SLC9C2: (group enriched, 326.4 nCPM)
- SLCO1C1: (group enriched, 526.2 nCPM)
- SLFN13: (cell type enhanced, 129.3 nCPM)
- SLITRK6: (cell type enhanced, 80.2 nCPM)
- SLPI: (cell type enhanced, 12518.3 nCPM)
- SLX1A (structure-specific endonuclease subunit SLX1A): (group enriched, 2.2 nCPM)
- SMCR8: (group enriched, 11.3 nCPM)
- SMIM10: (cell type enhanced, 56.6 nCPM)
- SMIM10L1: (cell type enhanced, 10.1 nCPM)
- SMIM48: (group enriched, 51.9 nCPM)
- SMN2: (cell type enhanced, 7.5 nCPM)
- SMOC1: (cell type enhanced, 441.8 nCPM)
- SNAP91: (cell type enhanced, 300.8 nCPM)
- SNCAIP: (cell type enhanced, 432.2 nCPM)
- SNTB1: (cell type enhanced, 1499.8 nCPM)
- SNTG2: (group enriched, 323.0 nCPM)
- SNTN: (cell type enriched, 1140.3 nCPM)
- SNX14: (group enriched, 199.6 nCPM)
- SOD3: (cell type enhanced, 928.4 nCPM)
- SORBS1: (cell type enhanced, 1443.6 nCPM)
- SOX11: (cell type enhanced, 7.3 nCPM)
- SOX17: (group enriched, 256.3 nCPM)
- SOX2: (cell type enhanced, 1.0 nCPM)
- SOX21: (cell type enhanced, 28.0 nCPM)
- SOX3: (group enriched, 35.2 nCPM)
- SOX6 (SRY-box transcription factor 6): (cell type enhanced, 1639.0 nCPM)
- SPAG1: (cell type enhanced, 598.4 nCPM)
- SPAG16: (cell type enhanced, 1818.4 nCPM)
- SPAG17: (group enriched, 1673.1 nCPM)
- SPAG6: (group enriched, 361.5 nCPM)
- SPAG8: (group enriched, 323.4 nCPM)
- SPATA13: (cell type enhanced, 781.0 nCPM)
- SPATA17: (group enriched, 1025.4 nCPM)
- SPATA6L: (cell type enhanced, 430.2 nCPM)
- SPATS1: (group enriched, 10.6 nCPM)
- SPECC1: (cell type enhanced, 303.6 nCPM)
- SPECC1L: (group enriched, 244.4 nCPM)
- SPEF1: (cell type enriched, 213.6 nCPM)
- SPEF2: (cell type enriched, 1033.1 nCPM)
- SPICE1: (group enriched, 83.5 nCPM)
- SPMIP6: (group enriched, 2177.7 nCPM)
- SPNS1: (group enriched, 13.3 nCPM)
- SPOUT1: (cell type enhanced, 9.3 nCPM)
- SPSB4 (splA/ryanodine receptor domain and SOCS box containing 4): (cell type enhanced, 82.7 nCPM)
- SPTB: (cell type enhanced, 185.4 nCPM)
- SRCAP: (cell type enhanced, 26.0 nCPM)
- SRCIN1: (cell type enhanced, 65.0 nCPM)
- SRD5A2: (cell type enhanced, 89.8 nCPM)
- SRSF6: (cell type enhanced, 81.2 nCPM)
- SRY: (group enriched, 6.0 nCPM)
- SSBP4: (cell type enhanced, 280.4 nCPM)
- ST3GAL3: (group enriched, 176.9 nCPM)
- ST6GALNAC6: (group enriched, 15.8 nCPM)
- ST8SIA1: (cell type enhanced, 397.8 nCPM)
- STAC: (cell type enhanced, 181.0 nCPM)
- STIL: (cell type enhanced, 91.2 nCPM)
- STIM2: (cell type enhanced, 853.4 nCPM)
- STIMATE: (cell type enhanced, 19.9 nCPM)
- STING1: (cell type enhanced, 26.2 nCPM)
- STK33: (cell type enhanced, 2154.5 nCPM)
- STK36: (cell type enhanced, 49.1 nCPM)
- STK39: (cell type enhanced, 2338.2 nCPM)
- STMND1: (cell type enriched, 315.8 nCPM)
- STN1: (cell type enhanced, 30.3 nCPM)
- STOML3: (cell type enriched, 196.7 nCPM)
- STON1: (group enriched, 91.7 nCPM)
- STOX1: (cell type enhanced, 307.6 nCPM)
- STOX2: (cell type enhanced, 759.3 nCPM)
- STRADA: (cell type enhanced, 79.2 nCPM)
- STRIP2 (striatin interacting protein 2): (cell type enhanced, 596.9 nCPM)
- STX16: (group enriched, 50.6 nCPM)
- STX18: (cell type enhanced, 392.8 nCPM)
- STX2: (cell type enhanced, 153.2 nCPM)
- STXBP4: (cell type enhanced, 313.9 nCPM)
- SULF1: (cell type enhanced, 1184.5 nCPM)
- SULT1A1 (sulfotransferase family 1A member 1): (cell type enhanced, 46.6 nCPM)
- SULT1A3: (cell type enhanced, 3.8 nCPM)
- SULT1C4: (cell type enhanced, 81.4 nCPM)
- SULT1E1: (cell type enhanced, 100.8 nCPM)
- SURF4 (surfeit 4): (group enriched, 27.4 nCPM)
- SYNCRIP: (group enriched, 50.0 nCPM)
- SYNE1: (cell type enhanced, 2727.9 nCPM)
- SYNGAP1: (group enriched, 119.1 nCPM)
- SYNJ1: (cell type enhanced, 250.0 nCPM)
- SYS1: (cell type enhanced, 16.1 nCPM)
- SYT10: (cell type enhanced, 120.5 nCPM)
- SYT11: (cell type enhanced, 85.8 nCPM)
- SYT16: (cell type enhanced, 113.8 nCPM)
- SYT17: (cell type enhanced, 223.6 nCPM)
- TAAR1: (group enriched, 11.4 nCPM)
- TAB3: (cell type enhanced, 208.6 nCPM)
- TAF15: (cell type enhanced, 331.5 nCPM)
- TAFA5 (TAFA chemokine like family member 5): (cell type enhanced, 99.4 nCPM)
- TAP2: (cell type enhanced, 5.2 nCPM)
- TAPBP (TAP binding protein): (cell type enhanced, 58.4 nCPM)
- TBC1D19: (cell type enhanced, 274.2 nCPM)
- TBC1D30: (cell type enhanced, 140.8 nCPM)
- TBC1D8B: (cell type enhanced, 130.0 nCPM)
- TBCE (tubulin folding cofactor E): (cell type enhanced, 1.1 nCPM)
- TBCEL (tubulin folding cofactor E like): (group enriched, 172.3 nCPM)
- TBX22 (T-box transcription factor 22): (group enriched, 2.7 nCPM)
- TCAF1: (cell type enhanced, 40.1 nCPM)
- TCHH: (cell type enhanced, 28.0 nCPM)
- TCP10L (t-complex 10 like): (cell type enhanced, 141.2 nCPM)
- TCP11L2: (cell type enhanced, 191.6 nCPM)
- TCTN1: (cell type enhanced, 304.4 nCPM)
- TCTN2: (cell type enhanced, 82.4 nCPM)
- TEKT1: (group enriched, 674.2 nCPM)
- TEKT2: (group enriched, 249.8 nCPM)
- TEKT4: (group enriched, 87.4 nCPM)
- TEN1: (group enriched, 5.8 nCPM)
- TENM2: (cell type enhanced, 1452.1 nCPM)
- TEX11: (group enriched, 45.8 nCPM)
- TEX9: (cell type enhanced, 465.1 nCPM)
- TGIF2: (group enriched, 41.2 nCPM)
- THNSL1: (cell type enhanced, 6.5 nCPM)
- THTPA (thiamine triphosphatase): (cell type enhanced, 5.0 nCPM)
- THY1 (Thy-1 cell surface antigen): (cell type enhanced, 208.6 nCPM)
- TICAM2: (group enriched, 13.7 nCPM)
- TIGD4 (tigger transposable element derived 4): (cell type enhanced, 53.4 nCPM)
- TIGD5: (group enriched, 3.6 nCPM)
- TIGD7: (cell type enhanced, 46.2 nCPM)
- TIMM23B: (cell type enhanced, 96.5 nCPM)
- TLCD2 (TLC domain containing 2): (cell type enhanced, 2.4 nCPM)
- TLCD4: (cell type enhanced, 23.3 nCPM)
- TLN2: (cell type enhanced, 1035.2 nCPM)
- TM9SF1: (group enriched, 24.8 nCPM)
- TMC5: (cell type enhanced, 975.8 nCPM)
- TMED7: (group enriched, 38.3 nCPM)
- TMEM107: (cell type enhanced, 212.4 nCPM)
- TMEM116: (cell type enhanced, 263.9 nCPM)
- TMEM117: (cell type enhanced, 1747.6 nCPM)
- TMEM121: (cell type enhanced, 35.3 nCPM)
- TMEM132C: (group enriched, 763.0 nCPM)
- TMEM17: (cell type enhanced, 23.9 nCPM)
- TMEM190 (transmembrane protein 190): (group enriched, 1780.7 nCPM)
- TMEM212: (cell type enriched, 255.0 nCPM)
- TMEM217: (cell type enhanced, 5.9 nCPM)
- TMEM231: (cell type enriched, 79.1 nCPM)
- TMEM232: (cell type enriched, 3597.6 nCPM)
- TMEM238: (cell type enhanced, 220.8 nCPM)
- TMEM260: (cell type enhanced, 848.6 nCPM)
- TMEM265: (group enriched, 8.5 nCPM)
- TMEM47: (cell type enhanced, 225.7 nCPM)
- TMEM59L: (cell type enhanced, 56.6 nCPM)
- TMEM64: (cell type enhanced, 229.7 nCPM)
- TMEM67: (cell type enriched, 532.9 nCPM)
- TMEM72: (group enriched, 139.9 nCPM)
- TMEM74B: (cell type enhanced, 23.1 nCPM)
- TMPRSS3: (cell type enhanced, 89.4 nCPM)
- TMPRSS5: (cell type enhanced, 38.5 nCPM)
- TMPRSS7 (transmembrane serine protease 7): (cell type enhanced, 14.2 nCPM)
- TMT1A: (group enriched, 131.3 nCPM)
- TMX2: (group enriched, 84.9 nCPM)
- TNFRSF14: (cell type enhanced, 23.5 nCPM)
- TNFRSF19: (cell type enhanced, 236.9 nCPM)
- TNFRSF6B: (group enriched, 4.5 nCPM)
- TNFSF12: (cell type enhanced, 7.3 nCPM)
- TNFSF13: (group enriched, 7.0 nCPM)
- TNFSF13B: (cell type enhanced, 144.1 nCPM)
- TNK1: (cell type enhanced, 1.6 nCPM)
- TNKS: (cell type enhanced, 311.1 nCPM)
- TNNI3K: (group enriched, 126.6 nCPM)
- TNRC6A: (cell type enhanced, 1263.7 nCPM)
- TOGARAM2: (cell type enhanced, 698.6 nCPM)
- TOMM6: (group enriched, 28.8 nCPM)
- TOP3A: (group enriched, 31.6 nCPM)
- TOPORS: (group enriched, 24.9 nCPM)
- TP53AIP1: (group enriched, 114.2 nCPM)
- TP73: (group enriched, 108.8 nCPM)
- TPBG: (group enriched, 9.3 nCPM)
- TPD52L2: (cell type enhanced, 38.6 nCPM)
- TPPP3: (cell type enriched, 2221.5 nCPM)
- TRAF5: (cell type enhanced, 163.4 nCPM)
- TRAPPC12: (cell type enhanced, 108.7 nCPM)
- TRDMT1: (cell type enhanced, 215.4 nCPM)
- TREML4: (group enriched, 11.7 nCPM)
- TREX1: (group enriched, 8.7 nCPM)
- TRIL: (cell type enhanced, 62.7 nCPM)
- TRIM2: (cell type enhanced, 492.3 nCPM)
- TRIM26: (group enriched, 48.0 nCPM)
- TRIM27: (cell type enhanced, 47.4 nCPM)
- TRIM39: (group enriched, 15.2 nCPM)
- TRIM55: (cell type enhanced, 429.8 nCPM)
- TRIM6: (cell type enhanced, 1.6 nCPM)
- TRIM69: (cell type enhanced, 26.4 nCPM)
- TRIP13: (group enriched, 89.2 nCPM)
- TRMT9B (tRNA methyltransferase 9B (putative)): (cell type enriched, 3989.2 nCPM)
- TRPC6: (cell type enhanced, 247.3 nCPM)
- TRPM3: (cell type enhanced, 30653.7 nCPM)
- TRPV4 (transient receptor potential cation channel subfamily V member 4): (cell type enhanced, 679.7 nCPM)
- TSC22D1 (TSC22 domain family member 1): (cell type enhanced, 2316.0 nCPM)
- TSEN34: (cell type enhanced, 8.8 nCPM)
- TSGA10: (cell type enhanced, 770.1 nCPM)
- TSNAX: (group enriched, 58.7 nCPM)
- TSNAXIP1: (group enriched, 76.7 nCPM)
- TSPAN1: (cell type enhanced, 1602.3 nCPM)
- TSPAN11 (tetraspanin 11): (cell type enhanced, 35.4 nCPM)
- TSPAN19: (cell type enriched, 447.1 nCPM)
- TTBK1: (cell type enhanced, 12.6 nCPM)
- TTC12: (cell type enhanced, 166.0 nCPM)
- TTC21A: (cell type enhanced, 256.0 nCPM)
- TTC21B: (cell type enhanced, 310.4 nCPM)
- TTC23L: (group enriched, 308.0 nCPM)
- TTC29: (group enriched, 1066.1 nCPM)
- TTC34: (cell type enriched, 250.0 nCPM)
- TTC6: (cell type enhanced, 949.0 nCPM)
- TTC8: (cell type enhanced, 269.6 nCPM)
- TTLL3: (cell type enhanced, 121.9 nCPM)
- TTLL5: (cell type enhanced, 491.2 nCPM)
- TTLL9: (group enriched, 319.0 nCPM)
- TUBA1A: (cell type enhanced, 1523.0 nCPM)
- TUBA4B: (group enriched, 315.7 nCPM)
- TUBB4B (tubulin beta 4B class IVb): (cell type enhanced, 2676.7 nCPM)
- TUT1: (cell type enhanced, 6.7 nCPM)
- TVP23C: (group enriched, 232.5 nCPM)
- TXNDC5: (group enriched, 38.2 nCPM)
- TYW1B: (cell type enhanced, 271.7 nCPM)
- UBD: (cell type enhanced, 2.1 nCPM)
- UBE2D2: (cell type enhanced, 2797.5 nCPM)
- UBE2W: (cell type enhanced, 150.9 nCPM)
- UBE3D: (cell type enriched, 603.1 nCPM)
- UBXN10: (group enriched, 209.1 nCPM)
- UFC1: (cell type enhanced, 748.5 nCPM)
- UGT2A2 (UDP glucuronosyltransferase family 2 member A2): (cell type enriched, 2.2 nCPM)
- ULK4: (cell type enhanced, 1531.4 nCPM)
- UNC119: (cell type enhanced, 14.7 nCPM)
- UNC119B (unc-119 lipid binding chaperone B): (cell type enhanced, 71.5 nCPM)
- UNC79: (group enriched, 245.9 nCPM)
- UNC93B1: (cell type enhanced, 161.1 nCPM)
- UPK1B: (cell type enhanced, 191.8 nCPM)
- URGCP: (cell type enhanced, 201.0 nCPM)
- UROC1: (group enriched, 15.9 nCPM)
- USP18: (cell type enhanced, 21.3 nCPM)
- USP43: (cell type enhanced, 185.2 nCPM)
- USP49: (group enriched, 131.2 nCPM)
- USP9Y (ubiquitin specific peptidase 9 Y-linked): (cell type enhanced, 1208.7 nCPM)
- UTF1: (cell type enhanced, 16.2 nCPM)
- UVRAG: (cell type enhanced, 870.8 nCPM)
- VARS2: (group enriched, 11.5 nCPM)
- VAT1L: (cell type enhanced, 1576.6 nCPM)
- VAX1: (cell type enhanced, 5.1 nCPM)
- VCF2: (cell type enhanced, 138.8 nCPM)
- VGLL4: (cell type enhanced, 718.6 nCPM)
- VPS33A: (group enriched, 31.5 nCPM)
- VPS52: (cell type enhanced, 20.8 nCPM)
- VPS53 (VPS53 subunit of GARP complex): (cell type enhanced, 244.7 nCPM)
- VSIG8: (cell type enriched, 5.0 nCPM)
- VSTM2L: (cell type enhanced, 219.3 nCPM)
- VTCN1: (cell type enhanced, 101.6 nCPM)
- VWA2: (cell type enhanced, 96.5 nCPM)
- VWA3A: (cell type enriched, 865.4 nCPM)
- VWA3B: (group enriched, 643.0 nCPM)
- VWA5B1: (group enriched, 262.6 nCPM)
- VWA7: (group enriched, 3.1 nCPM)
- VWC2L: (cell type enhanced, 48.6 nCPM)
- VWCE: (cell type enhanced, 45.6 nCPM)
- WBP1: (group enriched, 24.6 nCPM)
- WDFY1: (group enriched, 74.1 nCPM)
- WDR17: (cell type enhanced, 151.8 nCPM)
- WDR19: (cell type enhanced, 212.7 nCPM)
- WDR31: (cell type enhanced, 67.7 nCPM)
- WDR35: (cell type enhanced, 215.0 nCPM)
- WDR38: (group enriched, 283.7 nCPM)
- WDR49: (group enriched, 1533.8 nCPM)
- WDR54: (group enriched, 496.9 nCPM)
- WDR83OS: (group enriched, 3.9 nCPM)
- WDR86: (cell type enhanced, 70.9 nCPM)
- WDR90: (cell type enhanced, 62.9 nCPM)
- WDR93: (group enriched, 183.3 nCPM)
- WDR97: (cell type enhanced, 11.0 nCPM)
- WHRN: (cell type enhanced, 267.6 nCPM)
- WNT16: (cell type enhanced, 24.3 nCPM)
- WNT7B: (cell type enhanced, 38.4 nCPM)
- WNT8A: (cell type enhanced, 3.0 nCPM)
- WNT9A (Wnt family member 9A): (cell type enhanced, 82.0 nCPM)
- WRAP53: (cell type enhanced, 62.2 nCPM)
- WWOX: (cell type enhanced, 3104.6 nCPM)
- XKRX: (cell type enhanced, 17.6 nCPM)
- XNDC1N: (group enriched, 39.5 nCPM)
- XYLT1: (group enriched, 714.5 nCPM)
- ZBBX: (group enriched, 1090.3 nCPM)
- ZBED2: (cell type enhanced, 47.5 nCPM)
- ZBTB22 (zinc finger and BTB domain containing 22): (group enriched, 9.5 nCPM)
- ZBTB4: (group enriched, 111.6 nCPM)
- ZBTB9: (cell type enriched, 10.9 nCPM)
- ZC2HC1A: (cell type enhanced, 248.8 nCPM)
- ZC3H11A: (group enriched, 163.7 nCPM)
- ZC4H2: (cell type enhanced, 190.7 nCPM)
- ZCWPW2: (cell type enhanced, 59.5 nCPM)
- ZDBF2 (zinc finger DBF-type containing 2): (group enriched, 413.8 nCPM)
- ZDHHC1: (group enriched, 149.7 nCPM)
- ZDHHC11: (cell type enhanced, 132.7 nCPM)
- ZFHX2: (cell type enhanced, 150.6 nCPM)
- ZFHX4 (zinc finger homeobox 4): (cell type enhanced, 278.8 nCPM)
- ZFP3 (ZFP3 zinc finger protein): (cell type enhanced, 26.0 nCPM)
- ZFP41: (group enriched, 11.5 nCPM)
- ZFTRAF1: (group enriched, 51.1 nCPM)
- ZFYVE28: (cell type enhanced, 196.9 nCPM)
- ZFYVE9: (cell type enhanced, 359.3 nCPM)
- ZGPAT: (cell type enhanced, 25.8 nCPM)
- ZIC1 (Zic family zinc finger 1): (cell type enhanced, 285.8 nCPM)
- ZIC2: (group enriched, 36.7 nCPM)
- ZIC4 (Zic family zinc finger 4): (group enriched, 19.8 nCPM)
- ZIC5: (group enriched, 36.7 nCPM)
- ZIM2: (cell type enhanced, 29.2 nCPM)
- ZKSCAN7: (cell type enhanced, 9.9 nCPM)
- ZMAT1: (cell type enhanced, 245.3 nCPM)
- ZMYM6: (group enriched, 44.4 nCPM)
- ZMYND10: (group enriched, 611.3 nCPM)
- ZNF10: (group enriched, 86.5 nCPM)
- ZNF100: (cell type enhanced, 36.0 nCPM)
- ZNF112: (cell type enhanced, 22.1 nCPM)
- ZNF133: (cell type enhanced, 178.9 nCPM)
- ZNF157: (cell type enhanced, 9.8 nCPM)
- ZNF165: (cell type enhanced, 340.0 nCPM)
- ZNF177: (group enriched, 17.3 nCPM)
- ZNF19: (cell type enhanced, 224.0 nCPM)
- ZNF197 (zinc finger protein 197): (group enriched, 47.5 nCPM)
- ZNF20: (cell type enhanced, 31.3 nCPM)
- ZNF214: (cell type enhanced, 53.9 nCPM)
- ZNF222: (group enriched, 3.1 nCPM)
- ZNF223: (group enriched, 6.5 nCPM)
- ZNF229: (group enriched, 19.5 nCPM)
- ZNF23: (group enriched, 43.0 nCPM)
- ZNF251: (group enriched, 64.3 nCPM)
- ZNF273: (cell type enriched, 321.1 nCPM)
- ZNF280B: (group enriched, 10.6 nCPM)
- ZNF280D: (cell type enhanced, 252.5 nCPM)
- ZNF285: (group enriched, 5.5 nCPM)
- ZNF286A: (cell type enhanced, 2.1 nCPM)
- ZNF311: (cell type enhanced, 5.7 nCPM)
- ZNF343: (cell type enhanced, 14.4 nCPM)
- ZNF345: (cell type enhanced, 71.4 nCPM)
- ZNF391: (group enriched, 40.5 nCPM)
- ZNF396 (zinc finger protein 396): (cell type enhanced, 21.4 nCPM)
- ZNF410: (cell type enhanced, 47.8 nCPM)
- ZNF436: (group enriched, 7.0 nCPM)
- ZNF440: (cell type enhanced, 291.5 nCPM)
- ZNF443: (cell type enhanced, 3.2 nCPM)
- ZNF473: (cell type enhanced, 57.1 nCPM)
- ZNF487: (cell type enhanced, 146.0 nCPM)
- ZNF491: (cell type enhanced, 29.3 nCPM)
- ZNF497: (cell type enhanced, 18.1 nCPM)
- ZNF502: (cell type enhanced, 3.7 nCPM)
- ZNF521: (cell type enhanced, 1004.7 nCPM)
- ZNF536: (cell type enhanced, 995.1 nCPM)
- ZNF546: (cell type enhanced, 21.1 nCPM)
- ZNF559: (group enriched, 54.1 nCPM)
- ZNF568: (cell type enhanced, 55.8 nCPM)
- ZNF584: (cell type enhanced, 78.2 nCPM)
- ZNF623: (group enriched, 18.7 nCPM)
- ZNF625: (group enriched, 11.7 nCPM)
- ZNF648: (cell type enhanced, 3.1 nCPM)
- ZNF707: (group enriched, 5.9 nCPM)
- ZNF713: (group enriched, 59.2 nCPM)
- ZNF773: (cell type enhanced, 7.2 nCPM)
- ZNF780B: (group enriched, 121.8 nCPM)
- ZNF8: (group enriched, 12.5 nCPM)
- ZNF844: (cell type enhanced, 25.7 nCPM)
- ZNF852: (group enriched, 14.1 nCPM)
- ZNF888: (cell type enhanced, 46.7 nCPM)
- ZSCAN1: (cell type enhanced, 48.3 nCPM)
- ZSCAN23: (cell type enhanced, 31.7 nCPM)
- ZSCAN5A: (cell type enhanced, 247.4 nCPM)
- ZSWIM4: (cell type enhanced, 11.0 nCPM)

Gene class: Elevated expression in Ciliated cells (cell type group)
